Organism: Rattus norvegicus
Source: Gene Ontology annotations
Aspect: biological process
Evidence codes: IBA biological aspect of ancestor; IDA direct assay; IEA electronic annotation; IMP mutant phenotype; ISO sequence orthology; NAS non-traceable author statement

Genes annotated directly (8):
- Kif5b (kinesin family member 5B): involved in, IBA
- Kif17 (kinesin family member 17): involved in, IBA; ISO
- Septin9 (septin 9): involved in, IDA (occurs in hippocampal formation) PMID:26823018; IMP (occurs in hippocampal formation) PMID:26823018; NAS (occurs in hippocampal formation) PMID:26823018
- Kif5a (kinesin family member 5A): involved in, IBA; ISO
- Kifc2 (kinesin family member C2): involved in, IBA
- Kifap3 (kinesin-associated protein 3): involved in, IEA; ISO
- Kif3a (kinesin family member 3a): involved in, ISO
- Kif3b (kinesin family member 3B): involved in, ISO

GO term: anterograde dendritic transport of neurotransmitter receptor complex
The directed movement of a neurotransmitter receptor complex along microtubules in nerve cell dendrites towards the postsynapse.
Identifier: GO:0098971
Parent terms: is a receptor localization to synapse; is a anterograde dendritic transport
